GO Biological Process Annotations 2023
Organism: Homo sapiens
Source: Harmonizome
curated annotations of genes with biological processes

cell migration in diencephalon: FOXB1
  The orderly movement of a cell that will reside in the diencephalon. (Gene Ontology, GO_0061381)
galactolipid catabolic process: GALC, GBA3, PNLIPRP2
  The chemical reactions and pathways resulting in the breakdown of galactolipids, any glycolipid containing one of more residues of galactose and/or N-acetylgalactosamine. (Gene Ontology, GO_0019376)
meiotic spindle assembly checkpoint signaling: TTK
postsynapse to nucleus signaling pathway: KPNA1, RELA
natural killer cell proliferation: ELF4, EMP2
  The expansion of a natural killer cell population by cell division. (Gene Ontology, GO_0001787)
tRNA exon ligation: RTCB
striated muscle myosin thick filament assembly: MYH11, TCAP, TTN
  The aggregation, arrangement and bonding together of proteins to form the myosin-based thick filaments of myofibrils in striated muscle. (Gene Ontology, GO_0071688)
aldonic acid catabolic process: IDNK, PGD
  The chemical reactions and pathways resulting in the breakdown of aldonic acid, a monocarboxylic acid with a chain of three or more carbon atoms, derived from an aldose by oxidation of the aldehydic group. (Gene Ontology, GO_0046176)
pyrimidine nucleoside catabolic process: UPB1
  The chemical reactions and pathways resulting in the breakdown of one of a family of organic molecules consisting of a pyrimidine base covalently bonded to a sugar ribose (a ribonucleoside) or deoxyribose (a deoxyribonucleoside). (Gene Ontology, GO_0046135)
positive regulation of microglial cell activation: CCL3, TAFA3, MMP8, TREM2, TTBK1, UXT
sialic acid transport: SLC17A5
  The directed movement of sialic acid into, out of or within a cell, or between cells, by means of some agent such as a transporter or pore. (Gene Ontology, GO_0015739)
negative regulation of T cell costimulation: CD160, LILRB2, LILRB4
drinking behavior: ACE2, APLN, SLC24A4
  Behaviors associated with the ingesting of water and other liquids; includes rhythmic patterns of drinking (time intervals - onset and duration), frequency and satiety. (Experimental Factor Ontology, EFO_0004315)
response to indole-3-methanol: BRCA1, CDH1, CTNNA1, CTNNB1, JUP
  Any process that results in a change in state or activity of a cell or an organism (in terms of movement, secretion, enzyme production, gene expression, etc.) as a result of an indole-3-methanol stimulus. (Gene Ontology, GO_0071680)
response to decreased oxygen levels: CPEB4, PICK1
  Any process that results in a change in state or activity of a cell or an organism (in terms of movement, secretion, enzyme production, gene expression, etc.) as a result of a stimulus reflecting a decline in the level of oxygen. (Gene Ontology, GO_0036293)
learned vocalization behavior: DCANP1, NEUROG1, TIFAB
negative regulation of 3'-UTR-mediated mRNA stabilization: METTL16
ethanolamine metabolic process: GDE1
cytoplasm protein quality control: RNF126
positive regulation of growth rate: RFTN1
protein maturation by [2Fe-2S] cluster transfer: CISD1, CISD3, GLRX5
regulation of miRNA catabolic process: LIN28B, PNPT1, TENT2, ZC3H12A, ZSWIM8
  Any process that modulates the frequency, rate or extent of miRNA catabolic process. (Gene Ontology, GO_2000625)
positive regulation of astrocyte activation: TTBK1
metanephric capsule specification: FOXD1
  The regionalization process in which the identity of the metanephric capsule is specified. Identity is considered to be the aggregate of characteristics by which a structure is recognized. (Gene Ontology, GO_0072267)
lactosylceramide biosynthetic process: B4GALT4, B4GALT6
diphosphoinositol polyphosphate metabolic process: NUDT11, NUDT3, NUDT4, NUDT9
  The chemical reactions and pathways involving a diphosphoinositol polyphosphate, 1,2,3,4,5,6-cyclohexanehexol with one or more diphosphate groups and multiple monophosphate groups attached. (Gene Ontology, GO_0071543)
regulation of growth rate: BNIPL, RFTN1, TMPRSS4
  Any process that modulates the rate of growth of all or part of an organism. (Gene Ontology, GO_0040009)
negative regulation of N-terminal protein palmitoylation: HHATL
  Any process that decreases the rate frequency or extent of the covalent attachment of a palmitoyl group to the N-terminal amino acid residue of a protein. (Gene Ontology, GO_0060262)
tRNA wobble cytosine modification: ALKBH1, NSUN3
purine nucleoside catabolic process: ENPP4, NUDT1
  The chemical reactions and pathways resulting in the breakdown of purine nucleoside, one of a family of organic molecules consisting of a purine base covalently bonded to a sugar ribose (a ribonucleoside) or deoxyribose (a deoxyribonucleoside). (Gene Ontology, GO_0006152)
